Set: Pectin lyase fold/virulence factor
Species: Homo sapiens
Database: Harmonizome dataset InterPro Predicted Protein Domain Annotations
Link: https://www.ebi.ac.uk/interpro/entry/IPR011050
Set type: protein domain
Association: protein-protein domain associations by sequence similarity to domain signatures
Measurement: association by computational motif search

Genes (8):
CEMIP, CEMIP2, FBXO10, FBXO11, PKHD1, PKHD1L1, SHCBP1, SHCBP1L
